Organism: Homo sapiens
Source: ChEA3 tissue library, brain
Content: genes co-expressed with the factor in samples of this tissue

Co-expressed genes (300):
DPPA5P2 REG3G ATP5PBP2 PTP4A1P6 SOD3 CTD-2521M24.10 SPANXA1 SPANXA2 HMGB1P44 TGFA C11orf42 SERPINB5 FLG IFNL1 UGT1A8 IFNL2 NPY5R CPA6 HBBP1 GDF15 FGFRL1 RP11-443P15.2 IFNL3 SNRPCP2 CD70
LGALS3BP KLF5 FGB PMEPA1 CXCL1 MTND4P16 CYREN GOLGA8IP FGA FGG APOA4 FABP1 APOC3 APOA1 OAS3 MMP11 HELZ2 CST1 KRT80 OAS2 RP11-1E11.2 PLXND1 GS1-388B5.3 SERPINA1 MELTF
ISG15 FERMT1 CTSZ EPSTI1 ITGA3 SSX2B POLR1F IFNB1 HOXD10 AFP ATOSB FRG2 FURIN TNFAIP3 DHX58 RAC2 TCIRG1 S100A11 AREG HCG4P11 OAS1 APOB SERPINA7 MAGEB6 ABCD1
AHSG SPANXD LCE1E ZNF877P HOXD11 RP11-1006G14.5 KLHDC7B IFI6 CYP2D7 AC006328.1 AC012005.2 G6PD HOXC10 XIRP2 FRG2KP SLCO1B3 SOD1P3 SAMD9 PXN C19orf48P MX2 HHLA1 ADGRE5 IL11 OR10AH1P
FAM217A F2RL2 VTN TGFB1 CSPG4P4Y RFPL4AP3 PIK3AP1 CHRNA9 ACTN4 LGALS9 RPL23AP45 ITPR3 CTB-60B18.22 MEMO1P4 E2F7 ORM1 OR4C6 BRCC3 CES1P2 SLC7A5 GPRC5A PML AKR1C3 PKM CMPK2
SDF2 STC1 PARP10 ACTR3BP6 TUBB4BP5 RP11-478C6.1 HLA-C CLIC1 RP11-433C9.3 TRIP10 RP11-268P4.2 SPATA31D5P BLMH NQO1 LAMA5 TAP1 AKR1B10 HLA-A SPINT1 MBD3L2 PLOD3 IL32 CXCL8 SPATA32 SMCO1
UCN2 ABRA CSPG4P3Y NUP210 HOXC11 CGB7 OFD1P1Y PPP2R5D NMNAT1P2 AP1M2 CGB8 PERM1 SQSTM1 RP3-366N23.4 ESX1 LAYN EVC TOR4A HAND1 SLC4A2 RP11-1K3.1 RP11-805L22.2 RRBP1 IFI35 AC073055.2
SCGB3A2 TUBBP6 GSC HOXD12 CSKMT TBX3 SNHG32 BHLHE23 PRR15 GPAT3 FLNB RAVER1 ADIRF KIF13A TNFSF9 TRIM14 SRXN1 GYS1 NCOR2 C1QTNF6 PTHLH UGT2B4 KRT16P1 LAMB1 CPT1A
BCL9L ADRA1B SERPINE2 PROK1 TIMP3 CRLS1 HAND2 RP11-807H22.6 SLC16A11 RP5-837O21.2 RP1-4G17.5 GJD3 TCHH AKR1C1 RP11-255M6.1 LY6E RTL8A SBNO2 P4HB UNC93B1 MCIDAS CTD-2312P21.1 ECE1 AKR1C2 PARP12
PCDHB8 EZR KLK3 IGFBP3 IFFO2 RP11-18B3.2 PI4KAP1 AC007326.1 NRP2 MX1 KRT18 APOA2 PYGB COL18A1 RP11-262H14.5 KLK1 GATA3 NFKB2 COL7A1 SAMD9L EPHA2 APOBEC3B HSD17B7P1 SHC1 PFN1
AC013470.8 RBCK1 RBM47 SCARF2 IGFBP5 GANAB NT5E RTP4 CALR TICAM1 PLAT IGF2 TIMP1 MYOF SMPDL3B RP11-545J16.1 BATF2 TRIM25 CPZ BNC1 SLC25A39 AC011295.1 FXYD5 C16orf90 EPS8L2
RP11-670E13.3 SERPINB10 LMF2 FMOD BST2 AKR1C7P FAM234A PIEZO1 FOXF1 ISCA1P4 NIBAN2 DAG1 MSC PSMB8 CTAGE8 ELF4 ARRDC1 TKFC RP11-281H11.2 SAMD13 HSPG2 PRKCSH FOSL1 OSGIN1 CAST

Transcription factor: GATA4 (GATA binding protein 4)
